Organism: Homo sapiens
Source: Gene Ontology annotations
Aspect: biological process
Evidence codes: IDA direct assay; IEA electronic annotation; IMP mutant phenotype

Genes annotated directly (7):
- PRKAA2 (protein kinase AMP-activated catalytic subunit alpha 2): acts upstream of positive effect, IDA PMID:34077757 | involved in, IEA
- PLIN2 (perilipin 2): involved in, IDA PMID:34077757
- PRKAA1 (protein kinase AMP-activated catalytic subunit alpha 1): acts upstream of positive effect, IDA PMID:34077757 | involved in, IEA
- KAT5 (lysine acetyltransferase 5): acts upstream of positive effect, IDA PMID:34077757
- PNPLA2 (patatin like domain 2, triacylglycerol lipase): involved in, IMP PMID:16239926
- PLIN3 (perilipin 3): involved in, IDA PMID:34077757
- CHKA (choline kinase alpha): acts upstream of positive effect, IDA PMID:34077757

GO term: lipid droplet disassembly
The disaggregation of a lipid particle into its constituent components.
Identifier: GO:1905691
Synonyms: adiposome disassembly; lipid body disassembly; lipid droplet reserve breakdown; lipid particle disassembly
Parent terms: is a lipid droplet organization; is a organelle disassembly
